Organism: Homo sapiens
Source: miEAA, NPInter mature

microRNAs (3):
- hsa-miR-502-3p
- hsa-miR-1915-3p
- hsa-miR-1202

microRNA set: MFRP
